ZNF804A (zinc finger protein 804A)
Homo sapiens, ChEA3 tissue library, lymphatic

Content: genes co-expressed with the factor in samples of this tissue

Co-expressed genes (300):
PPP1R17 MYO1E CDCA7L RP11-876N24.1 SOX11 CD79B GRIK3 EIF4HP1 RP1-241P17.4 RP11-305B6.1 AC079776.4 FAM177B RPL18AP3 RBM8B RP11-181C21.4 TUNAR EIF1P3 TPT1P12 RP11-318A15.7 RPL7P9 SUMO2P7 ABCD1P4 FABP5P1 XXBAC-BPG181M17.5 EFCAB14P1
ANP32A BNIP3P41 PHF14 RPL14P1 RPL7P1 RP11-113D6.3 SUMO2P4 RP4-613B23.5 HNRNPA1L3 CCDC42 RUFY1 RPL21P129 VTI1BP1 MS4A8 RP11-111F16.2 RPS10-NUDT3 FAM81A C22orf46P SUMO2P3 CHMP7 ARHGAP24 BTK CLECL1 EIF4A1P3 AC090498.1
WNT3 RP11-756G12.1 SMIM14 RP11-175E9.2 AC009963.5 HMGN1P37 HNRNPM ERP29 FUNDC2P2 RPL7P23 RP11-64B16.2 CTD-2410N18.5 RPL12P26 HNRNPA1P13 EEF1GP1 FAM3C2P RP11-471L13.3 SP140 RPL22P18 MFHAS1 RNGTT RPL22 TBC1D9 ABCA6 RP11-1029F8.1
AC092106.2 KLHL14 PRKCB RALGPS2 PTPRJ OSBPL10 SUMO2P1 FTH1P2 GM2A SET SMARCE1 NPM1P27 OSBPL11 AC007318.5 TAF15 RPL39P5 QRSL1 DAP3P2 IPO7P2 RP11-134F2.7 HNRNPA1P67 PARP1 DTX1 SNX29P1 AATF
RP11-710M11.1 CCDC191 PHEX HNRNPA1P20 UIMC1 SMARCB1 ATL1 HNRNPA1P43 SNRPEP6 GLRA3 RPL12P16 TLR10 MYBL2 DHFR2 RP11-613F7.1 NPM1P25 IKBKGP1 TMEM151B PCMTD1P7 CETN3 RP11-570P14.1 PNRC2 MTCO3P12 DNAJC14 HNRNPA1P6
HDAC9 DTNBP1 RP11-356M20.2 ALOX15P2 SWAP70 CTD-2132N18.3 ARF4P4 RPL26P31 RILPL2 SNRPCP3 CLLU1-AS1 GDF11 AC136616.2 HNRNPA2B1 SART1 HNRNPA1P28 CBX3 CCDC112 SMC6 PPIAP22 ZNF101 RP11-379K17.5 HDAC1 ACADM CARD11
CDK14 CXCR5 GAPT DNMT3A NPM1P10 HNRNPA1P9 ZNF853 RP11-60C6.3 RP11-15H7.2 EIF4BP7 RP11-287F9.1 GDI2 PTMAP1 RP11-536C10.1 RP11-553P9.1 NCF1B EEF1A1P36 RP11-270C12.3 SAP30BP PRPF3 TIMELESS DAQB-143M3.10 RP11-454P7.1 OR7E46P DDX27
SEC62 ARL4AP2 HNRNPA3P1 HNRNPA1 HNRNPA1P4 HNRNPUL2 POU2F2 DRC5 EIF5B ABI1 EIF4BP4 MTATP6P1 KB-1247B1.1 SYK RP3-403A15.1 MRGPRX4 RP11-461G12.2 UPF3AP2 HNRNPA1P16 RP11-701I24.1 KCNA5 RRP15 RHEBP1 ZNF860 LYN
TPM3P8 GLYR1 EIF2AK1 PDCL3P4 PRDX2P2 HLA-DMB RP11-707O23.5 CTD-2298J14.1 LOC100421166 RP11-170L3.7 DDX46 TRIM60P18 HNRNPR ANKRD19P PPM1G UNC93B5 CLEC17A MARCKSL1 RPS3AP4 RPL6P7 ZBTB1 RP11-344P13.3 RP11-134F2.8 GNRHR2P1 ZFP62
UPF3A DHFR SOBP PSME3IP1 ADAMTS7P4 OR4C2P LRRIQ4 SPIB RPLP0P6 MAJIN TCEA1P2 STRBP EBAG9 ROR1 ANXA6 POTEM CFAP126 RP11-334L9.1 TTF1 NCBP2 NME1-NME2 ATRX RBM17 ZSCAN29 RP1-89D4.1
KRT8P27 GTSF1L ZNF595 HNRNPDL PDCD4 MAGEF1 RP1-19N1.1 NCF1C IFT57 IL24 PJA1 NAGK METTL14 LTO1 KPNB1 HNRNPA3 ARHGAP25 SEPTIN7P3 RP3-347M6.1 NASP ST14 ZNF395 TRIM74 ATG4C UPF2
BOD1L1 CDV3 TCEA1 AP3B1 H3-3A TMPRSS15 TASL ALDH5A1 TXLNB ADM2 FCRL2 BOLA3P3 BANK1 CCDC50 MTND1P20 MRPS9 CYBB C11orf58 SNX10 PLEKHG4B ZNF821 PLEKHA2 C10orf71 NSA2 NPM1P42
